Organism: Mus musculus
Source: RegNetwork

Targets (7):
- Sin3b (transcriptional regulator, SIN3B (yeast))
- Smad5 (SMAD family member 5)
- Igfbp3 (insulin-like growth factor binding protein 3)
- Smad9 (SMAD family member 9)
- Smad1 (SMAD family member 1)
- Smarca5 (SNF2 related chromatin remodeling ATPase 5)
- Max (Max protein)

Regulator: Mxi1 (MAX interactor 1, dimerization protein)
